Cell type: Regulatory T(Treg) cell, Blood, Relapsed/refractory acute lymphoblastic leukemia
Species: Homo sapiens
Database: CellMarker 2.0
Cell Ontology: CL:0000815
Papers: Efficacy and safety of CD19 CAR T constructed with a new anti-CD19 chimeric antigen receptor in relapsed or refractory acute lymphoblastic leukemia. Journal of hematology & oncology 2020 (PMID 32894185)
Tissue: Blood
Condition: Relapsed/refractory acute lymphoblastic leukemia

Marker genes (2):
- CD4 (CD4 molecule): experiment (PMID 32894185)
- IL2RA (interleukin 2 receptor subunit alpha): reported as CD25; experiment (PMID 32894185)
